PDR1 (drug-responsive transcription factor PDR1) (part 1 of 2)
Saccharomyces cerevisiae, TFLink, small- and large-scale evidence

Targets (4454):
TOS8, RPN2, GRE2, MNT4, PRP3, RIM15, ZIP2, TY1B-GR2, SPO14, LSM3, CHZ1, MAS2, ERP2, ATP19, RPS17A, ALR2, SCL1, IGO2, VFA1, NBP35, LCL1, SEC72, TY1B-BR, DCC1, RPL17A,
RTC2, EAF3, TAH11, AAC1, DET1, YBP1, RPL14A, ALG5, PRX1, MHF1, GDS1, ALD3, NBP2, VAB2, CDC50, RNR2, SYF2, ENT5, NUP1, RTT106, RPL43A, ARG82, MPA43, FRT1, HIS2,
ADE3, ARC35, ADH3, ISY1, ADD66, UBP11, UTP6, PHO87, CAF16, RPL6B, MAK31, TY1A-DR6, HNT3, ISA1, VHS1, SNF7, PDR11, HFI1, SNG1, TIF5, PET54, ATP3, MIM1, MST27, DJP1,
TMA10, TRA1, CTK1, SNQ2, RAD6, OGG1, TSC11, GCN3, CAK1, MNL2, FAA2, GYP7, IMA5, EEB1, AFG3, KAP123, PDC6, IPL1, MRH1, SCW10, TY1B-OR, HPA3, NCA2, PET100, DFR1,
TMC1, ADY4, EST1, DAM1, IMG1, ATG4, PTC2, CYM1, TEC1, NGL1, TAO3, CDC15, MDS3, BUD27, PHO81, THO1, DPL1, GEP4, NPL6, DCD1, SRO77, LSB3, FRA1, TIF3, FUN30,
NPR3, AIM19, THI12, SPC29, YHC3, NOP12, GCD2, IMD3, INA17, MUD2, RCF1, CPR2, PRE3, FAR3, UBP2, SRY1, AIM2, NAS6, ERG9, RPS6B, RPL28, PSA1, SDS22, COX20, FRD1,
SOL2, RPB11, PUS4, RPS8B, CGI121, IMD4, DIA2, TDA1, ITR1, YAP3, VID28, TFB5, BRL1, AVT2, IES2, RPL5, RAD55, PHO92, CCT6, TRM13, STE13, TY1A-DR2, AVL9, REX2, HPC2,
ATP8, HSP82, SHY1, RAD57, RIM20, FPS1, PRE7, TY1B-BL, FOX2, PSY3, STP3, RPT4, GNA1, MET12, RIX7, SNU71, ATS1, PRI2, ERD1, MSN5, QCR10, MSS116, MDE1, SPG1, IRC19,
NRD1, PRO2, GPP1, TY2A-DR3, NSP1, WSS1, PTM1, DSK2, MET10, UGA3, MSN2, GSY1, PDC5, MIP1, TEL2, STB5, UBA3, CHO1, SDH5, MAE1, GRX1, ZRG8, GEP7, TY2A-DR1, SHU1,
RIF2, PSF3, TRR1, HSP60, AFG2, MRPL51, RAD18, GTB1, SEC14, ARG4, RET1, HTS1, RAD16, TAF14, HSP104, PMT7, COS10, PEF1, ECM16, GDA1, NPR1, CDC43, PAU6, GCN1, SAM3,
MSB1, UBP13, EUC1, ARE2, LYS4, GNT1, PTK1, UBP7, OSH6, PLB3, APC1, RRT2, ISU2, GID7, SVS1, MAL12, ORC4, SPE1, ELA1, YTP1, MRPL40, CIR1, TVP15, DIA4, DON1,
MYO2, GLO4, SPT14, OPI10, HEM14, TAN1, FLR1, ZRT3, ENT3, FAS1, FUN12, BDF1, RFT1, FUS1, IPI3, KIN1, SAG1, IMP1, THI13, LTV1, MKK2, ALG7, PEX29, PIN3, PIG2,
EBS1, FAF1, BNA4, ODC2, HDA2, TIR2, IZH2, DFG16, ISC10, ATP25, LYS9, COX1, TDA6, PEP1, KXD1, ARC15, SOG2, RVB1, RTT109, IDI1, IGD1, GFD2, TOP1, CPR8, GYP6,
PAU15, YAH1, RPS3, CYC7, SEI1, MTD1, IRE1, PDR18, ALP1, ERV25, ECM38, YSA1, KSP1, CAX4, PAU2, HXT2, POR2, DED81, GTT3, LCP5, RPS28B, RPL13A, RPL35B, RPL34B, SPC2,
GRE1, PEX4, IRC10, BUD22, BUD19, MF(ALPHA)1, NNT1, TES1, STE14, TUP1, LEU4, DNM1, MPC2, PAC2, APC9, INO1, MST1, LOT5, SSA1, ZIP1, KAR5, TCP1, REC104, MGE1, RDS1,
PYC1, MXR2, PIK1, BUB1, PAU20, QRI5, ZDS1, TSC13, HEL1, LDB16, SKI7, CDC3, ITR2, ECL1, LDB18, PDA1, CST9, RKM1, SUR7, LRP1, TY1B-DR5, BAR1, NUP188, SEC4, ATP18,
MSC3, AAP1, ATX1, HUA2, AAD16, RKM2, PSK1, YCP4, ADH4, ATG7, CPR1, AVT5, MCM6, SLA1, PRT1, RBD2, SOL4, CWH41, TY1B-LR3, TIR3, KGD4, VPS4, RTN2, MRC1, CDC36,
KRE28, SEC5, MCH1, MET31, ATP5, ZRT1, UTP20, RPS5, SGA1, SPC42, ATP11, TEN1, ECM22, RRT14, RTC5, APE2, PRP43, UBX4, ABD1, SRP1, TY1A-DR5, ORC1, SNM1, YRB2, GPI13,
NPL3, OPT2, GZF3, SLD5, RPN13, TAF10, RPA43, FPR4, PTP2, MRX8, FLC2, RSC8, RXT2, SPC97, MHR1, MAG1, SBH1, DGA1, GLO1, CIA1, TFB4, RAD23, VPS70, ORC2, SRF1,
SWR1, SIR4, AGP3, SPF1, DAL2, VTC4, PAA1, SMC4, ARO4, SIC1, DPB3, ARA1, MRP20, RPS23A, MAD1, BSC5, ERV29, DUS3, PKH2, FMP25, PUP2, PIR3, BST1, GPI2, ZIM17,
RPL18B, SEC12, GSP1, PIH1, TDH1, SML1, TBF1, MST28, DAN4, CRD1, NUS1, JIP5, HRK1, YEN1, NPL4, TEF1, PXR1, HSM3, LOS1, POL30, SAC6, DSE3, MUP1, SIP3, SKN7,
UBP5, YPC1, ADH5, HXT1, SEG2, QNS1, YFT2, YIP4, RAD34, ANP1, TRS31, MAK11, RPL16A, REC102, RRD2, RPN11, MCM10, SSP2, VMA8, JIP4, FLX1, PRP2, CYT1, CMD1, CAR2,
TY2B-DR1, TY3B-G, MTM1, HSP78, DNA2, BUG1, PUF2, JJJ1, YTA7, LCB2, RLP7, SED1, HIS3, TY1B-GR1, UGA2, RPN12, MVP1, TRM11, SKI8, ZDS2, LDS2, DUG2, MAG2, SVF1, SCO1,
DIF1, CBC2, TFB3, VPS5, INP53, MES1, PRP45, ARR1, SCS3, MET13, THI5, SCP1, VPS63, VPS13, RCY1, PHB2, ERD2, TUB1, GCD7, CBP6, PHO12, PRM8, APP1, PDE2, PHO4,
GDH1, FMS1, GLE2, FET3, TY4A-H, GAL7, RPL9A, NTG2, PER1, UBC11, RSF1, RPS9A, AOS1, SLM1, PIB1, MLP2, NQM1, AAD3, KCC4, RGA1, CDC7, PSY4, DSF2, ARO80, ATG12,
SOL1, MUD1, SSE1, YRF1-1, RTS3, MRPL32, MRPL19, CAB4, RNY1, SKI2, DLD3, TIM8, CAF20, ECM30, PMT3, UBP1, NAM7, HOS1, UTP22, VTA1, SMM1, MET22, HFM1, GLO3, MTF1,
LAS17, PCA1, PPR1, MET7, DOT1, RPP1A, FUN26, PAN5, RPN1, GUT1, EAF5, SAR1, STF2, URA4, KAP122, FET4, PUT4, RER2, RGT1, AI4, RTN1, STE3, EFT1, MRP7, ACA1,
RKI1, LYS14, TOF1, YSY6, SWM1, INM2, SHO1, SLT2, VNX1, CWC27, HAA1, CTS1, MAK3, PLB2, KRS1, TIM9, BFR2, MRN1, PMT6, GAB1, CUS2, TY1B-PL, WRS1, BEM2, TGL2,
ORT1, NGR1, TPN1, GPG1, PCM1, SDH1, ATF2, RAD50, SNF6, CTK2, YPK9, COG8, SPN1, RSM19, ROY1, CDC53, CUZ1, GLN3, MRPL13, MRPS9, PDB1, MPS1, RPO31, BET5, TSC10,
PEX11, UTP23, MRPL22, RPL33B, TY1B-OL, FCY2, RPP0, PCK1, YRM1, PDR1, REE1, ADE13, PPN1, RGI1, STH1, NST1, KEL2, FIR1, SNZ1, SEC62, YCF1, PGA3, APL4, LYS21, ADH1,
RSA3, MCT1, YKU80, HIM1, NOP9, SYS1, TED1, ATG29, SRL2, CNM67, LRS4, DBP9, TBS1, APL2, ERJ5, PHB1, FAR11, RPL21A, ADE6, TIM44, OST4, RMD9, CST26, LYS5, IST2,
CHS5, PBP2, AVT7, EAR1, YKE2, SMC1, TY1B-MR2, ATG39, RGM1, SMD1, RSE1, HEK2, RRP3, MRX3, RPL3, NDI1, YEF3, RRT13, RFA1, TAR1, SPR3, NUF2, ARP1, YCT1, TRM10,
RPE1, GCR2, SBH2, GTR2, CLD1, ADE2, ERV2, SEC2, RPS29B, LEM3, INP52, SMF1, TMA46, OCA4, CQD2, MRPL9, IRC20, RRT5, CRS5, RSC1, MAS1, SUC2, ERC1, RAD9, BMT2,
PMT1, UFD2, SUR2, TSL1, NCE103, OXP1, LNP1, PRM5, ARO1, FKH1, MON1, SNX4, CAF120, GUD1, MSA2, CNB1, MRPS12, WSC2, RPG1, BI3, MRPL15, VPS1, YCK3, SDP1, MLF3,
SRO9, LAP3, GSF2, CUR1, DSN1, SLA2, SBA1, YIM1, ADO1, PRK1, SAM37, ACS2, SAM35, MRS6, COQ2, YRB1, IQG1, UBR2, CHO2, INH1, REF2, SMX2, HMS1, BAS1, POR1,
ETT1, ATP23, TLG1, SEH1, MUM3, DRN1, TDA5, MED7, SOM1, THI22, RFC3, YFH7, GCN20, MRPL16, ATP20, KRE2, PRP42, NIP1, MSD1, NPR2, DDI1, MNN1, RIB5, CCZ1, GLN4,
RPS8A, IMO32, RPL23B, PAU8, RML2, HOP1, ISW2, HXK1, LAM1, SPP1, CRH1, YJR084W, SEC65, TY1B-ER1, MFT1, MPS2, RBG2, PHM7, VMA4, CSN9, FUI1, GPI19, FUS3, POP4, EMG1,
RNH203, ULP1, PNG1, SSA2, HSP10, BAG7, TIM13, GSY2, PBP4, AIM11, RNH202, TY2A-F, YPT6, SEY1, SSU72, ADI1, EDE1, PCF11, SYF1, INO4, VEL1, CTF19, RSM24, AHC2, ATX2,
UIP4, RAD54, GND1, COG1, UBX7, PTC3, PET20, RPB2, ERG1, COS111, MSC6, BXI1, REG2, YRF1-4, CUE3, DCP1, NTF2, SPP381, PIN2, TY1A-LR2, DIG1, TSR2, MRP8, FMP23, PEX6,
NOP7, KGD1, RSC3, MED6, HOG1, DBR1, TY1B-MR1, GSH1, RRN5, TYR1, URA5, SRC1, AST1, ASA1, MRPL36, EPS1, SUL1, CAF4, GAA1, COQ9, TY2A-C, VMA2, ELP3, TIM23, LPP1,
RVS161, VTH1, PGM1, GLR1, MTL1, ALY1, COS8, BNI4, RTT103, RIO1, VAR1, NOC3, CAB2, MDM10, STU2, SCS7, PCL1, TRM44, ATC1, TPS2, SIM1, MRX9, VPS55, SRM1, ERF2,
SWP1, STE5, VPS28, RMI1, UBA2, VPS34, HIR1, YPS1, AMD2, YET2, CLB6, ADE1, LAM6, TEL1, EXO1, ATG41, STB1, PFK27, BET1, STE11, TUF1, SOK2, MET17, SLI1, RSB1,
SPC19, GRX8, TY1B-LR1, JEM1, SAM50, PSP2, VPS64, DBF20, AAC3, UBC4, AME1, TDA3, TRE2, RIM9, SLX5, CCT4, AGA2, TRM7, NOP14, UBX5, MNL1, TYW1, LRE1, DIP2, TOS3,
TRX2, PEP3, IRA1, RPL19A, GSH2, SKT5, SKI6, SDT1, FES1, ECM32, GPI16, ECM10, SHH4, THI20, RRT8, RAD33, PRP38, UTP25, PHO89, YBT1, STF1, SNU114, GIT1, MEC3, CSM1,
MRPL8, MSS1, IPP1, RNR3, SPE4, MAL32, WHI2, DFM1, IRC7, ARF1, HEM12, SUI2, GRE3, MPM1, CDC45, RPT2, TAF4, RIB4, COX16, OAZ1, CRM1, ELP6, SUT1, LOC1, FRK1,
NEO1, SEF1, SOP4, YAK1, CPR6, YSW1, DUT1, MRPL35, HHF1, TCD2, SCEI, COQ6, IMA3, ICY1, HHO1, HAP3, ABP1, BCH2, UBP14, CNE1, RMA1, MRPS28, ECM1, RIM2, HEM25,
DCN1, IMA2, SRX1, PUN1, HOL1, CHA4, GAL80, HYM1, FPR2, TAF11, SRP40, MDH2, SWT21, RAD51, CIS3, ARG5, SAS3, FYV4, HUL5, RPS15, RHB1, GPA1, TY5A, DPB11, PMU1,
MRP13, NTG1, YET3, CCM1, MRM2, BDH2, ROT2, BRF1, CCL1, PEX31, RPO41, GDT1, TIF35, HIS7, GLN1, RIP1, PET123, SGF29, TY5B, SEN34, RSM28, BET2, OCA5, UBC6, EHT1,
ELP2, PAU24, FLC1, PSD2, TY1B-PR1, RVS167, LSM4, PGA2, APA2, KEG1, ATP6, SGD1, MCM4, UFD4, ASP3-2, YPR1, RPL8A, TDH2, RPS13, TAF1, POL32, FCF2, RPN10, DIC1, YRF1-7,
SRL1, OSH2, DSE1, DIS3, UTP14, NUP133, AIM4, NTE1, PAN3, SPG4, HIR2, ASG1, NAT3, RPL36B, DDC1, SRP72, COX13, RME1, RSN1, CSL4, MRX6, SCT1, MDH1, DAK1, EMI1,
COP1, HMLALPHA1, MSS18, SMP3, YPI1, AVT6, NSG1, SHP1, HPT1, RMD8, DDI2, TIF6, BUD20, CWP2, RHO4, SEC63, RPS27B, TRP2, MGM101, SNF4, LSC1, GPB2, MED11, UBR1, MCM7,
MDM30, PPM2, PIM1, AIM26, RPL31B, BNA5, UTP4, TMN3, TCD1, SSM4, COX15, YPK2, MOT1, QCR9, PET494, IRR1, GAS5, MMS4, REV3, MRPL28, WTM2, AQY1, TY1B-PR2, MED4, NCS6,
RUP1, DLT1, RPL23A, GEA2, RLP24, POB3, WSC3, MRX10, SDH7, PGD1, MIX17, CKA2, GIP3, CAJ1, TY1A-PR1, GIM4, TMA20, VTC2, LEU3, ADA2, EMP70, LIP5, ISC1, MSO1, TYW3,
PAM17, SAS2, FAR10, RRN10, MRPL6, MMS21, SIS1, HMX1, EDC1, FRE6, APC4, ACT1, GTO1, ALT1, LDB7, PAU18, GUF1, ROK1, AVT3, TPK2, UFO1, HYR1, APC11, DIA3, YPS7,
STE18, RPR2, CDC12, TTI1, SAN1, MDR1, NAB2, OSH7, CDC5, SPP2, RPN14, SIN3, MRPS18, VPS74, QCR6, TIM21, ATF1, MNN2, SEC61, BOS1, URK1, OLI1, MRH4, COX10, PRO1,
NKP1, SMD3, DCS1, RPN8, MCM5, GLC7, MLC2, MDL1, VMA21, SGN1, HEF3, PIL1, DXO1, PAU11, ISW1, MND1, SEC53, BNI1, STB2, HSP33, YOX1, UBC12, SWD1, KIP2, URM1,
EST2, RPS11B, CTM1, EMC6, YRO2, HAP5, ETP1, NCB2, YCH1, TPT1, YCS4, PMA2, RTT105, SAS5, CCT8, ATP17, CWC25, CHL1, COX17, NRM1, RPC17, FRQ1, RPL21B, BOI2, SUA7,
PAH1, ASC1, SAY1, TY1A-BL, AZF1, BUR6, IMA4, DUS4, GCD1, THP1, HEM13, ERP3, NAT2, BEM1, SRB8, SLG1, PPH21, SMF2, HPM1, CWC21, ADE12, LSP1, CLA4, KNS1, YIP1,
TKL1, SSH1, RTG3, THI4, DIA1, COX19, PEX34, HAP4, SLH1, PDX3, GIS4, PML1, EFM1, NFI1, ZRT2, MTG1, PMD1, AFR1, RPT5, CWC24, HAP1, VAC17, RET2, MRPL10, TIP20,
ISD11, SEC15, ILV2, GEX2, PHR1, SFT2, RPA135, RCR2, DPS1, YEF1, RPL7B, MAL11, CAT5, SPS4, RPL31A, BTN2, BAP2, KIP3, CRP1, GFA1, SLX8, YRA2, APN1, SEC39, RPS30B,
RKM3, PEX21, BIM1, BNA1, RPS26B, THG1, FCY21, LSG1, APJ1, DFG5, ARO7, VPS27, ARO8, RAV1, CTF4, ABF2, SLD2, HPF1, RPL12A, RSC2, TY1A-DR1, SPC34, OST5, SWA2, PMC1,
MET28, RTT107, UGP1, VAC8, SEC26, SLN1, CMK1, CDC48, DCI1, PSD1, MSH1, MEP1, VPS15, TY1A-A, APM4, ECM31, MRS4, MDJ1, FLO8, SPT3, CDC9, RHO1, RPL34A, GPN3, SNF12,
MXR1, PAU10, AMD1, RDL2, MCR1, FOL2, SCC4, ERV1, PYK2, NHP6A, UGO1, PHS1, DAL4, MRS3, LAM5, GET3, MSS51, ICP55, TY1A-JR1, DSE4, OM14, FMP40, ERV15, MDM32, ALD4,
ATO2, SAM1, NOP58, PCL7, PDR12, VPS38, BRR1, MSY1, TPO2, MAK16, CDC28, IRA2, TRS33, SAC7, MET1, PRY3, JID1, MDJ2, APN2, FRE8, NAM2, SES1, NTH1, NRP1, NOC4,
MRP4, RPS20, CUE5, PRB1, NCR1, SHR5, RAD3, UFD1, ISA2, BFR1, RGC1, CYS3, RTK1, RPL2B, RPT1, RLF2, AVO2, PXA2, MRI1, FUN14, PPQ1, TY1B-ML2, UTR4, SPO13, RSR1,
MPE1, RCR1, VHS2, VMA5, ACF2, MIG2, CAP2, UPS2, MRP1, TPD3, MED8, CTR3, GOS1, KOG1, ERB1, HBT1, STM1, BNS1, ALG2, DMA1, IOC3, CCR4, ERV46, AFT1, PHO91,
BMT5, LGE1, SOD1, PAU14, FKS1, PRD1, GCD6, ECM19, TDA9, SEN54, RIM11, VAN1, BUD6, SNO3, CDC55, SLS1, PFF1, POL12, BSC6, UTP30, NSA2, MCA1, PSK2, ORM1, UAF30,
RSA4, OST3, RRP46, PAN1, NEW1, POC4, UTP21, YAP1801, TY1A-GR3, NVJ1, RPN9, LEU1, CDC73, SIT1, TY1B-GR3, ISN1, SHB17, EDC3, SXM1, NOG2, ENV7, SPT16, NTO1, NAR1, ECM15,
SFB3, ANR2, PGM2, PET8, BUD23, THI2, PFK26, MPC1, EIS1, RPS18B, RHO5, FYV8, BEM4, SHH3, RRD1, THP3, TIF34, ACS1, CPR3, PAU17, DEG1, RIO2, PSF1, AAD10, IRC23,
MSP1, GET2, KAP120, SEM1, NYV1, YRA1, MND2, CFT1, MVD1, PUB1, DCG1, RAS2, PMP1, SSK1, BNA7, SOR2, BPT1, ULS1, SSA3, CLU1, PRE6, PRE5, SEC59, SDC25, DSL1,
ROD1, SPT15, YMC1, MNN10, TPO1, PEX17, DAL7, SVL3, PUS6, OTU2, STP1, HRT1, NSG2, RTR1, SEC13, GAC1, CAB5, DPP1, CDC14, IES3, MCK1, RRT12, SPT2, YPK1, TCB3,
RPL26A, TAT2, COA1, PEA2, GCR1, MSH2, NDC80, QRI1, TIS11, ECM13, IPI1, VRP1, HSV2, PAU7, OAF1, MRPL23, VID27, DUS1, PUF3, BOL2, PFA4, GDB1, OYE3, STT4, SFM1,
BRE4, GPM3, SNA2, SPB1, PUF4, SPC72, DAP2, SQT1, TY1A-NL1, HSP150, GBP2, RPS31, ATG1, PEX5, PUF6, COQ1, AEP3, PRY2, FEX2, UTR1, RPL32, SSN2, CIC1, MDM20, PLB1,
SHE3, RSM18, EPT1, VPH2, TOP3, ERO1, SPP41, COX3, POM152, MIC60, DUO1, HST4, PHO85, TRZ1, MNT3, CBP3, ILV5, SEN2, ACO1, EMC5, PRP8, PTR2, FYV7, APE4, TAH18,
CIN8, MRP51, HTZ1, ARO3, CTL1, NAM9, TPM2, ECM33, THR4, SEC11, IZH4, CUP9, FMP32, TY1B-A, KHA1, URE2, NUP49, SDS23, POL2, RPS22A, TUB4, CDS1, SSK22, CDC10, RGD1,
COX11, FZF1, SIP1, SNU13, KRE6, TY2B-DR3, MOT3, TPO4, SET3, MET3, SWC4, NNF2, CTS2, SEC20, SYP1, PCL10, TY1B-H, SGO1, FZO1, PTC1, ZEO1, PET309, TRX1, COS2, SED5,
MSI1, WAR1, ESBP6, DFG10, IME2, YHI9, ATG15, MUB1, CIT2, TUB2, GRX6, VTC3, AXL1, ALG6, TY1B-LR2, KAP104, SYO1, POP3, IKI1, ASR1, PKH3, PEX28, HCM1, GSP2, CRN1,
CAM1, SBE2, VID30, TY2B-C, SLP1, GTR1, PRE9, LAG2, MSB4, LSM6, DUR3, VPS33, OMS1, NUP57, LOT6, KAR4, NSL1, GCN2, MAL31, UBC5, STE12, RRP40, AIM6, RRP9, PCI8,
GPH1, ASM4, AIM34, KDX1, PEX15, YGP1, MGA1, GPI18, YIH1, NOP8, SSF1, CRT10, RPS9B, BAT2, DAL5, POP2, GLO2, LSB6, TYS1, PDS5, ARP6, TCA17, PEX12, SUV3, TPO3,
RPS29A, ARC18, KRE9, FPR1, MON2, TY2A-DR2, EAF1, SMB1, ZRG17, EXO84, COQ10, VHC1, FMP30, UBP15, TY2B-DR2, MCP1, SPS19, RMD6, GIR2, SWI6, FRS1, NPP2, RSP5, EFG1, SNT1,
MCM3, ARP8, AAR2, MAP2, ESC1, SSN3, EGD1, BUB3, AGX1, NFU1, KTR2, IDP1, PRS5, PUS1, ABP140, HYP2, MRPL50, PRP16, MRPS35, FMT1, GPI8, SET1, POP8, MUS81, YSP2,
ERS1, SDH4, PIF1, IOC4, EMP24, BNR1, TIF1, TY1B-NL1, SNC2, RPN6, XYL2, RFC1, QDR3, HOR7, PNP1, SIS2, REV1, YTH1, TLG2, LAS21, KTR1, PET117, YPT11, GND2, GGA2,
UBC8, HCH1, AST2, ISU1, MDM1, SMC5, RPB5, IRC25, MGR1, RPL42A, ASF1, STP22, HLR1, IAH1, WBP1, RSC4, COQ8, RPS4A, ATG23, RBL2, CHC1, RPN3, DAP1, NCE101, APM3,
NTC20, MBA1, BUL1, SLF1, ARG7, ALA1, RIC1, PDR5, RTT102, CUP2, FMN1, RRG8, DAL82, UTP15, ATP12, GAS2, MIG3, CIN1, TUL1, URA2, SET5, KRE5, ADE5, SEC9, SIR3,
WHI4, RPS14A, SCD6, EXG2, MFB1, ATP22, RRN11, CMK2, KTR4, RCF2, HMI1, HST2, SER3, VPS60, PAC10, AUR1, ERP5, EFM2, GIM5, DOT5, SER33, UPS1, STV1, WHI3, SRP68,
RRP15, RPS7B, JAC1, YPT31, AAT2, RIM1, IMA1, RSM25, AIM44, GYP1, GUP1, TRP3, BI4, ECM21, KRE33, JSN1, AYR1, DRS2, TIM18, YRF1-2, PMP2, RPL18A, BUD5, GCV3, EXO5,
YHC1, DGR2, BOL3, PCT1, FOL1, TY1A-ER2, ESC2, SFH1, RPS30A, SPB4, CHD1, SLY41, HXT5, TY2B-GR2, NSA1, RPL35A, ORC3, YMD8, ARG3, PKR1, DIE2, GCV2, DIP5, FYV10, TOM5,
SAF1, YTA6, MIC10, TAF3, RCN1, LOA1, HUG1, SSN8, NFS1, CMC2, PAN6, MET14, UGX2, MAM33, HMO1, ERV14, ASI1, RRI1, PPT2, PNO1, DSS4, PRR1, GAL11, HHT1, SEC1,
BUD21, PAC11, TDA11, ERP4, HUT1, RGR1, TFA1, HEM2, NMD2, MTW1, PBN1, THI6, DPH5, RPP1, ARP9, CSM2, VPS69, SDO1, NRG2, HTB2, LCB4, BEM3, ICS2, RPL27A, RPL15B,
VPS36, KAR3, RMD1, TY1A-GR1, ENB1, SYT1, LEU5, UME6, RPN7, ATG22, DUG3, BMH1, VHS3, MAK5, AKR2, YHB1, TY1A-PR3, TEF4, PHM6, ECM29, YVH1, RAX1, CTA1, ESP1, TGS1
